Set: PMC2655360__F7
Species: Homo sapiens
Database: Harmonizome dataset PFOCR Pathway Figure Associations 2023
Description: Pathway maps generated using GenMapp depicting increased glycolytic protein expression in differentiated intestinal epithelial cells relative to crypt cells (Pathway Figure Optical Character Recognition, )
Study: PMC2655360
Link: https://pfocr.wikipathways.org/figures/PMC2655360__F7.html
Set type: pathway

Genes (18):
- PC (pyruvate carboxylase)
- DLD (dihydrolipoamide dehydrogenase)
- PDHB (pyruvate dehydrogenase E1 subunit beta)
- GOT2 (glutamic-oxaloacetic transaminase 2)
- PAH (phenylalanine hydroxylase)
- LDHB (lactate dehydrogenase B)
- PFKM (phosphofructokinase, muscle)
- GAPDH (glyceraldehyde-3-phosphate dehydrogenase)
- FAP (fibroblast activation protein alpha)
- GPI (glucose-6-phosphate isomerase)
- ALDOA (aldolase, fructose-bisphosphate A)
- DLAT (dihydrolipoamide S-acetyltransferase)
- PGAM2 (phosphoglycerate mutase 2)
- NIN (ninein)
- GAPDHS (glyceraldehyde-3-phosphate dehydrogenase, spermatogenic)
- ALDOB (aldolase, fructose-bisphosphate B)
- GCK (glucokinase)
- PRLR (prolactin receptor)
